Structure: gonadal sheath muscle cell
Species: Drosophila melanogaster
Database: Alliance of Genome Resources curated wild-type expression
Description: Muscle cell of a muscle that is part of an adult gonadal sheath.
Identifier: FBbt:00003556
Parent terms: is a adult visceral muscle cell; part of gonadal sheath
Child terms with annotated genes: ovarian sheath muscle cell (8); testis sheath muscle cell (9)

Genes expressed here (1):
- if (inflated): (embryonic stage, immunohistochemistry) PMID:2961459

Further genes annotated to more specific terms (17):
- bt (bent)
- CG13917 (uncharacterized protein)
- cher (cheerio)
- chif (chiffon)
- fz2 (frizzled 2)
- Hipk (Homeodomain interacting protein kinase)
- Hsp60C (Heat shock protein 60C)
- Ilk (Integrin linked kinase)
- kirre (kin of irre)
- LamC (Lamin C)
- Mef2 (Myocyte enhancer factor 2)
- mys (myospheroid)
- sbb (scribbler)
- sls (sallimus)
- sns (sticks and stones)
- Zasp52 (Z band alternatively spliced PDZ-motif protein 52)
- Zasp66 (Z band alternatively spliced PDZ-motif protein 66)
